Gene set: Bleomycin
Species: Homo sapiens
Database: Harmonizome dataset CTD Gene-Chemical Interactions
Description: A glycopeptide antibiotic produced by the bacterium Streptomyces verticillus. The term, 'bleomycin' refers to a family of structurally related compounds. When used as an anti-cancer agent, the chemotherapeutical forms are primarily bleomycin A2 and B2. (Chemical Entities of Biological Interest Ontology, CHEBI_22907)
Link: http://ctdbase.org/detail.go?type=chem&acc=D001761
Set type: chemical
Association: gene-chemical associations by manual literature curation
Measurement: association by literature curation

Genes (72):
ACTA2 ADAM17 AKT1 ATM BAX BCL2 BIRC2 BLMH CASP3 CASP9 CAT CCL11 CCL2 CCN2 CCR2 CCR3 CEBPB CHEK2 COL1A1 CP CSF2 CXCL2 CXCL8 CYCS DNMT1
F2RL1 FOS GCLC GSK3B HGF HMOX1 IL12B IL13 IL1A IL1B IL4 IL6 JUN KRAS MAPK1 MAPK3 MECP2 MERTK MMP1 MMP2 MMP9 MPO MYC NFE2L2 NFKB1
NFKBIA NOS2 PARP1 PPARA RELA SERPINH1 SFTPA1 SFTPA2 SFTPD SMC1A SOD1 SOD2 STAT6 TERT TGFB1 TNF TNFRSF1B TP53 TRAF2 TRIM28 XRCC1 XRCC5
